# congenital myasthenic syndrome 19

Organism: Drosophila melanogaster
Source: Alliance of Genome Resources disease annotations
Evidence codes: IEA electronic annotation

A congenital myasthenic syndrome characterized by autosomal recessive inheritance of defects in the neuromuscular junction resulting in generalized muscle weakness, exercise intolerance, and respiratory insufficiency that has material basis in homozygous mutation in the COL13A1 gene on chromosome 10q22.

Associated genes (1):
- CG42342 (uncharacterized protein): implicated via orthology, IEA based on COL13A1 (Hsa)

Identifier: DOID:0110673
Synonyms: CMS19; COL13A1-RELATED CONDITION
Parent terms: is a autosomal recessive disease; is a congenital myasthenic syndrome
